Disease: familial partial lipodystrophy type 4
Species: Rattus norvegicus
Database: Rat Genome Database disease ontology annotations
Description: A familial partial lipodystrophy characterized by autosomal dominant inheritance of loss of subcutaneous adipose tissue primarily from the lower limbs, insulin-resistant diabetes mellitus, hypertriglyceridemia, and hypertension that has material basis in mutation in the PLIN1 gene on chromosome 15q26.
Identifier: DOID:0070205
Synonyms: familial partial lipodystrophy associated with PLIN1 mutations; FPLD4; PLIN1-RELATED CONDITION; PLIN1-related familial partial lipodystrophy; PLIN1-related FPLD
Parent terms: is a familial partial lipodystrophy; is a autosomal dominant disease
Evidence codes: ISO sequence orthology

Genes annotated directly (1):
- Plin1 (perilipin 1): ISO from OMIM; ISO from ClinVar PMID:18414213
